Organism: Rattus norvegicus
Source: miEAA, MNDR mature

microRNAs (1):
- rno-miR-205

microRNA set: Chronic kidney disease
